Set: oligosaccharide catabolic process (GO:0009313)
Species: Danio rerio
Database: FishEnrichr library GO Biological Process GeneRIF Predicted zscore
Set type: genes predicted for the term from their co-expression with genes already linked to it

Genes (46):
abcc6a, abrab, agr2, aicda, asic1a, avpr1ab, cldnb, crabp2a, dnaaf11, draxina, egfra, enpp2, fgfrl1b, hsp70.3, hsp90aa1.2, ifng1r, jag1b, jupa, ldb2a, lmx1bb, lum, ly86, mtf1, mthfd1a, mul2,
notum2, nr5a1a, ntn5, pdlim5a, plin6, ptgdsb.1, pth4, sim1a, slc4a1b, smad3a, smad7, smad9, sox17, tfap2c, tgfb1a, tmem41b, tnfrsf1a, tp63, twist3, twsg1a, upk3b
